WFS1 (Homo sapiens): relations recorded in curated interaction databases

WFS1 interacts with ABCG4 (IntAct) [PMID 32814053]; ACKR2 (BioGRID) [PMID 33961781]; ADAMTSL4 (IntAct) [PMID 32814053]; ADIPOR1 (IntAct/BioGRID) [PMID 28514442, 33961781]; ADORA2B (BioGRID) [PMID 33961781]; AGA (IntAct) [PMID 32814053]; AK3 (IntAct) [PMID 32814053]; AKR1A1 (IntAct) [PMID 32814053]; AKT1 (BioGRID) [PMID 24462114]; ALB (IntAct) [PMID 32814053]; ANAPC13 (IntAct) [PMID 32814053]; ANKRD13D (IntAct) [PMID 32814053]; ANKRD44 (IntAct) [PMID 32814053]; ANP32B (IntAct) [PMID 32814053]; ANTXR1 (IntAct/BioGRID) [PMID 26186194, 28514442, 33961781]; ANXA5 (IntAct) [PMID 32814053]; ANXA8 (IntAct) [PMID 32814053]; APP (IntAct) [PMID 32814053]; AQP6 (IntAct/BioGRID) [PMID 32296183]; AQP8 (IntAct) [PMID 32814053]; ARFGAP3 (IntAct) [PMID 32814053]; ARMCX2 (BioGRID) [PMID 31536960]; ARNT2 (IntAct) [PMID 32814053]; ASB3 (IntAct) [PMID 32814053]; ASCL4 (IntAct) [PMID 32814053].
WFS1 interacts with ASIC4 (IntAct) [PMID 32814053]; ATF6 (BioGRID) [PMID 20160352]; ATP1B1 (IntAct) [PMID 17947299]; ATP2A1 (BioGRID) [PMID 34079125]; ATP2A2 (IntAct) [PMID 25274773]; ATP6V1B1 (IntAct) [PMID 32814053]; ATP6V1B2 (IntAct) [PMID 32814053]; BAG3 (IntAct) [PMID 32814053]; BAG6 (IntAct) [PMID 32814053]; BAIAP2 (IntAct) [PMID 32814053]; BATF (IntAct) [PMID 32814053]; BBX (IntAct) [PMID 32814053]; BCL2L13 (IntAct) [PMID 32814053]; BECN1 (IntAct) [PMID 32814053]; BMF (IntAct) [PMID 32814053]; BPESC1 (IntAct) [PMID 32814053]; BRME1 (IntAct) [PMID 32814053]; BRWD1 (IntAct) [PMID 32814053]; BSND (IntAct) [PMID 32814053]; BTRC (IntAct) [PMID 32814053]; C11orf54 (IntAct) [PMID 32814053]; C14orf39 (IntAct) [PMID 32814053]; C17orf49 (IntAct) [PMID 32814053]; C1D (IntAct) [PMID 32814053]; C1orf216 (IntAct) [PMID 32814053].
WFS1 interacts with C22orf39 (IntAct) [PMID 32814053]; C2orf49 (IntAct) [PMID 32814053]; C3orf52 (BioGRID) [PMID 33961781]; C5AR1 (BioGRID) [PMID 33961781]; C7orf50 (IntAct) [PMID 32814053]; C8orf48 (IntAct) [PMID 32814053]; CA9 (BioGRID) [PMID 28692057]; CALM1 (BioGRID) [PMID 33961781, 35271311]; CALM2 (BioGRID) [PMID 33961781, 35271311]; CALM3 (BioGRID) [PMID 33961781, 35271311]; CAMK1G (IntAct) [PMID 32814053]; CAMKK1 (IntAct) [PMID 32814053]; CANX (BioGRID) [PMID 35271311]; CASP1 (IntAct) [PMID 32814053]; CCAR2 (IntAct) [PMID 32814053]; CCDC141 (IntAct) [PMID 32814053]; CCDC17 (IntAct) [PMID 32814053]; CCDC196 (IntAct) [PMID 32814053]; CCDC47 (BioGRID) [PMID 35271311]; CCDC9 (IntAct) [PMID 32814053]; CCNE2 (IntAct) [PMID 32814053]; CCT2 (IntAct) [PMID 32814053]; CD274 (BioGRID) [PMID 32941674]; CD3E (BioGRID) [PMID 33961781]; CD79A (IntAct/BioGRID) [PMID 32296183].
WFS1 interacts with CDCA7 (IntAct) [PMID 32814053]; CDKAL1 (IntAct) [PMID 32814053]; CFAP100 (IntAct) [PMID 32814053]; CFTR (IntAct) [PMID 17110338]; CHCHD3 (IntAct/BioGRID) [PMID 31536960, 32814053]; CHD1 (IntAct) [PMID 32814053]; CIAO2B (IntAct) [PMID 32814053]; CITED2 (IntAct) [PMID 32814053]; CKMT1A (IntAct) [PMID 32814053]; CKMT1B (IntAct) [PMID 32814053]; CLEC11A (IntAct) [PMID 32814053]; CLEC2D (IntAct) [PMID 32814053]; CLEC4E (BioGRID) [PMID 33961781]; CLGN (BioGRID) [PMID 33961781]; CLINT1 (IntAct) [PMID 32814053]; CLIP3 (IntAct) [PMID 32814053]; CLPP (IntAct) [PMID 32814053]; CMSS1 (IntAct) [PMID 32814053]; CMTM5 (BioGRID) [PMID 33961781]; CNPY3 (IntAct) [PMID 32814053]; CNST (IntAct) [PMID 32814053]; COCH (IntAct) [PMID 32814053]; COMT (IntAct) [PMID 32814053]; COPS2 (IntAct) [PMID 32814053]; CRIPT (IntAct) [PMID 32814053].
WFS1 interacts with CSTA (IntAct) [PMID 32814053]; CXorf38 (IntAct) [PMID 32814053]; CYB5A (IntAct) [PMID 32814053]; CYBA (BioGRID) [PMID 31536960]; CYFIP1 (IntAct) [PMID 32814053]; DALRD3 (IntAct) [PMID 32814053]; DCAF8 (IntAct) [PMID 32814053]; DCLRE1B (IntAct) [PMID 32814053]; DDX39A (IntAct) [PMID 32814053]; DENND2B (IntAct) [PMID 32814053]; DENND2C (IntAct) [PMID 32814053]; DHCR24 (BioGRID) [PMID 33961781]; DISP1 (IntAct) [PMID 32814053]; DLGAP2 (IntAct) [PMID 32814053]; DMRTA1 (IntAct) [PMID 32814053]; DNAJC1 (BioGRID) [PMID 33957083]; DNAJC25 (BioGRID) [PMID 33957083]; DNAJC4 (IntAct) [PMID 32814053]; DNASE1L1 (IntAct) [PMID 32814053]; DNMT3A (IntAct) [PMID 32814053]; DOK3 (IntAct) [PMID 32814053]; DPYSL4 (IntAct) [PMID 32814053]; DPYSL5 (IntAct) [PMID 32814053]; DRD2 (IntAct/BioGRID) [PMID 28298427]; DUSP16 (IntAct) [PMID 32814053].
WFS1 interacts with DVL3 (IntAct) [PMID 32814053]; DYNLT1 (IntAct) [PMID 32814053]; ECRG4 (IntAct) [PMID 32814053]; EDEM1 (BioGRID) [PMID 32423001]; EDRF1 (IntAct) [PMID 32814053]; EFNA4 (BioGRID) [PMID 33961781]; EIF3F (IntAct) [PMID 32814053]; EIF5B (IntAct) [PMID 32814053]; EIF6 (BioGRID/HPRD) [PMID 16169070]; EMD (BioGRID) [PMID 34079125]; EPN3 (IntAct) [PMID 32814053]; EPS8L1 (IntAct) [PMID 32814053]; EPS8L2 (IntAct) [PMID 32814053]; ERCC6L (IntAct) [PMID 32814053]; ESM1 (IntAct) [PMID 32814053]; ESR1 (IntAct) [PMID 32814053]; ESR2 (BioGRID) [PMID 29509190]; ESRP1 (IntAct) [PMID 32814053]; EVL (IntAct) [PMID 32814053]; EWSR1 (IntAct) [PMID 32814053]; EXOC5 (IntAct) [PMID 32814053]; EYA3 (IntAct) [PMID 32814053]; F2RL1 (IntAct/BioGRID) [PMID 28298427]; FABP7 (IntAct) [PMID 32814053]; FAHD1 (IntAct) [PMID 32814053].
WFS1 interacts with FAM111B (IntAct) [PMID 32814053]; FAM117B (IntAct) [PMID 32814053]; FAM135B (IntAct) [PMID 32814053]; FAM163A (IntAct) [PMID 32814053]; FAM209A (IntAct/BioGRID) [PMID 32296183]; FAM74A4 (IntAct) [PMID 32814053]; FAM74A6 (IntAct) [PMID 32814053]; FAM76B (IntAct) [PMID 32814053]; FAM98C (IntAct) [PMID 32814053]; FAM9A (IntAct) [PMID 32814053]; FANCG (IntAct) [PMID 32814053]; FANK1 (IntAct) [PMID 32814053]; FASTKD1 (IntAct) [PMID 32814053]; FBH1 (IntAct) [PMID 32814053]; FBLN5 (IntAct) [PMID 32814053]; FBXO2 (BioGRID) [PMID 33961781]; FBXO4 (IntAct) [PMID 32814053]; FBXO42 (IntAct) [PMID 32814053]; FEZ2 (IntAct) [PMID 32814053]; FFAR1 (BioGRID) [PMID 33961781]; FOSL1 (IntAct) [PMID 32814053]; FTL (IntAct) [PMID 32814053]; G2E3 (IntAct) [PMID 32814053]; G6PC1 (IntAct) [PMID 32814053]; GALNT6 (IntAct) [PMID 32814053].
WFS1 interacts with GATA1 (IntAct) [PMID 32814053]; GATA2 (IntAct) [PMID 32814053]; GFAP (IntAct) [PMID 32814053]; GFOD1 (IntAct) [PMID 32814053]; GJD3 (BioGRID) [PMID 34079125]; GLI4 (IntAct) [PMID 32814053]; GNE (IntAct) [PMID 32814053]; GOLGA2P5 (IntAct) [PMID 32814053]; GPANK1 (IntAct) [PMID 32814053]; GPR141 (IntAct) [PMID 32814053]; GPR17 (BioGRID) [PMID 33961781]; GPR173 (BioGRID) [PMID 33961781]; GPR182 (BioGRID) [PMID 33961781]; GPR84 (BioGRID) [PMID 33961781]; GPR89B (IntAct) [PMID 32814053]; GPSM3 (IntAct) [PMID 32814053]; GRIK2 (IntAct) [PMID 32814053]; H2AP (IntAct) [PMID 32814053]; H3-5 (IntAct) [PMID 32814053]; H3C1 (IntAct) [PMID 32814053]; H3C10 (IntAct) [PMID 32814053]; H3C11 (IntAct) [PMID 32814053]; H3C12 (IntAct) [PMID 32814053]; H3C2 (IntAct) [PMID 32814053]; H3C3 (IntAct) [PMID 32814053].
WFS1 interacts with H3C4 (IntAct) [PMID 32814053]; H3C6 (IntAct) [PMID 32814053]; H3C7 (IntAct) [PMID 32814053]; H3C8 (IntAct) [PMID 32814053]; HCK (IntAct) [PMID 32814053]; HDLBP (BioGRID) [PMID 36244648]; HHEX (IntAct) [PMID 32814053]; HK3 (IntAct) [PMID 32814053]; HMMR (IntAct) [PMID 32814053]; HNRNPDL (IntAct) [PMID 32814053]; HSD17B11 (BioGRID) [PMID 34079125]; HSD3B7 (BioGRID) [PMID 34079125]; HSPBAP1 (IntAct) [PMID 32814053]; IFT20 (IntAct) [PMID 32814053]; IGFBP4 (IntAct) [PMID 32814053]; IL16 (IntAct) [PMID 32814053]; IL18RAP (IntAct) [PMID 32814053]; IL4I1 (IntAct) [PMID 32814053]; IMMT (BioGRID) [PMID 31536960]; ING4 (IntAct) [PMID 32814053]; ING5 (IntAct) [PMID 32814053]; IQCF2 (IntAct) [PMID 32814053]; IQUB (IntAct) [PMID 32814053]; IRAG1 (IntAct) [PMID 32814053]; ISCA2 (IntAct) [PMID 32814053].
WFS1 interacts with ITGB3BP (IntAct) [PMID 16169070]; JMJD7 (IntAct) [PMID 32814053]; KBTBD4 (IntAct) [PMID 32814053]; KCNMB2 (IntAct) [PMID 32814053]; KCTD13 (IntAct) [PMID 32814053]; KCTD15 (IntAct) [PMID 32814053]; KDSR (IntAct) [PMID 32814053]; KEAP1 (IntAct) [PMID 32814053]; KIAA0040 (IntAct) [PMID 32814053]; KIAA0408 (IntAct) [PMID 32814053]; KIF1A (IntAct) [PMID 32814053]; KLF15 (IntAct) [PMID 32814053]; KLF3 (IntAct) [PMID 32814053]; KLHL20 (IntAct) [PMID 32814053]; KLK8 (BioGRID) [PMID 33961781]; KRT19 (IntAct) [PMID 32814053]; KRT222 (IntAct) [PMID 32814053]; KRT33B (IntAct) [PMID 32814053]; KRTAP13-3 (IntAct) [PMID 32814053]; KRTAP19-7 (IntAct) [PMID 32814053]; KRTAP8-1 (IntAct) [PMID 32814053]; LASP1 (IntAct) [PMID 32814053]; LCA5L (IntAct) [PMID 32814053]; LCAT (IntAct) [PMID 32814053]; LCE1B (IntAct) [PMID 32814053].
WFS1 interacts with LCE2A (IntAct) [PMID 32814053]; LENG8 (IntAct) [PMID 32814053]; LGALS8 (IntAct) [PMID 32814053]; LHX6 (IntAct) [PMID 32814053]; LHX8 (IntAct) [PMID 32814053]; LMBR1L (BioGRID) [PMID 31073040]; LNX2 (IntAct) [PMID 32814053]; LOXL4 (IntAct) [PMID 32814053]; LPIN1 (IntAct) [PMID 32814053]; LTB4R2 (IntAct/BioGRID) [PMID 28298427]; LVRN (IntAct) [PMID 32814053]; LYPD3 (BioGRID) [PMID 26186194]; MAF1 (IntAct) [PMID 32814053]; MAGEB18 (IntAct) [PMID 32814053]; MALT1 (IntAct) [PMID 32814053]; MAP2K6 (IntAct) [PMID 32814053]; MAPK6 (IntAct/BioGRID) [PMID 21900206]; MAX (IntAct) [PMID 32814053]; MBD4 (IntAct) [PMID 32814053]; MBIP (IntAct) [PMID 32814053]; MCF2L (IntAct) [PMID 32814053]; MECOM (IntAct) [PMID 32814053]; MECP2 (IntAct) [PMID 32814053]; MED22 (IntAct) [PMID 32814053]; METTL27 (IntAct) [PMID 32814053].
WFS1 interacts with MGARP (BioGRID) [PMID 33961781]; MIS18A (IntAct) [PMID 32814053]; MLC1 (IntAct) [PMID 32814053]; MLST8 (IntAct) [PMID 32814053]; MOGAT3 (IntAct) [PMID 32814053]; MPND (IntAct) [PMID 32814053]; MRFAP1 (IntAct) [PMID 32814053]; MRFAP1L1 (IntAct) [PMID 32814053]; MRPS17 (IntAct) [PMID 32814053]; MSH5 (IntAct) [PMID 32814053]; MSL3 (IntAct) [PMID 32814053]; MSRB3 (IntAct) [PMID 32814053]; MYL11 (IntAct) [PMID 32814053]; MYLK2 (IntAct) [PMID 32814053]; NAALAD2 (IntAct) [PMID 32814053]; NCLN (IntAct) [PMID 32814053]; NDN (IntAct) [PMID 32814053]; NDUFA2 (BioGRID) [PMID 31536960]; NDUFAF4 (IntAct) [PMID 32814053]; NDUFB4 (BioGRID) [PMID 31536960]; NDUFS1 (IntAct/BioGRID) [PMID 31536960, 32814053]; NDUFS4 (BioGRID) [PMID 31536960]; NGEF (IntAct) [PMID 32814053]; NPFF (IntAct) [PMID 32814053]; NR1D2 (IntAct) [PMID 32814053].
WFS1 interacts with NSMF (IntAct) [PMID 32814053]; NUDT1 (IntAct) [PMID 32814053]; NUDT4 (IntAct) [PMID 32814053]; NUFIP2 (IntAct) [PMID 32814053]; NVL (IntAct) [PMID 32814053]; ODF2 (IntAct) [PMID 32814053]; OIP5 (IntAct) [PMID 32814053]; OPALIN (BioGRID) [PMID 33961781]; OPTN (IntAct) [PMID 32814053]; OTUB1 (IntAct) [PMID 32814053]; OTUD7B (IntAct) [PMID 32814053]; OTULINL (BioGRID) [PMID 31056421]; P2RX2 (IntAct/BioGRID) [PMID 28514442, 33961781]; P2RY6 (IntAct) [PMID 32814053]; P2RY8 (BioGRID) [PMID 33961781]; PABPC3 (IntAct) [PMID 32814053]; PAK5 (IntAct) [PMID 32814053]; PALM (IntAct) [PMID 32814053]; PALMD (IntAct) [PMID 32814053]; PALS1 (IntAct) [PMID 32814053]; PATZ1 (IntAct) [PMID 32814053]; PBXIP1 (BioGRID) [PMID 33961781]; PCDHGB1 (IntAct) [PMID 32814053]; PCMT1 (IntAct) [PMID 32814053]; PELO (IntAct) [PMID 32814053].
WFS1 interacts with PER1 (IntAct) [PMID 32814053]; PERP (IntAct) [PMID 32814053]; PGLYRP3 (IntAct) [PMID 32814053]; PHF5A (IntAct) [PMID 32814053]; PIAS1 (IntAct) [PMID 32814053]; PIK3R1 (IntAct) [PMID 32814053]; PLA2G12A (IntAct) [PMID 32814053]; PLEKHA4 (BioGRID) [PMID 31091453]; PLEKHB1 (IntAct) [PMID 32814053]; PLEKHG4 (IntAct) [PMID 32814053]; PLEKHG7 (IntAct) [PMID 32814053]; PLIN2 (IntAct) [PMID 32814053]; PLPPR1 (IntAct) [PMID 32814053]; POLB (IntAct) [PMID 32814053]; POLR3F (IntAct) [PMID 32814053]; PPTC7 (IntAct) [PMID 32814053]; PRKAA2 (IntAct) [PMID 32814053]; PRPS1 (IntAct) [PMID 32814053]; PRPS2 (IntAct) [PMID 32814053]; PRUNE2 (IntAct) [PMID 32814053]; PSMA3 (IntAct) [PMID 32814053]; PSMA5 (BioGRID) [PMID 20160352]; PSMB1 (IntAct) [PMID 32814053]; PSMB8 (IntAct) [PMID 32814053]; PSMC6 (IntAct) [PMID 32814053].
WFS1 interacts with PSMD5 (IntAct) [PMID 32814053]; PUM1 (IntAct) [PMID 32814053]; PXMP2 (BioGRID) [PMID 34079125]; QARS1 (IntAct) [PMID 32814053]; RAB11B (IntAct) [PMID 32814053]; RAB7A (BioGRID) [PMID 34432599]; RAF1 (BioGRID) [PMID 36244648]; RAI2 (IntAct) [PMID 32814053]; RAMP3 (BioGRID) [PMID 33961781]; RBBP6 (IntAct) [PMID 32814053]; RBM14 (IntAct) [PMID 32814053]; RBM15B (IntAct) [PMID 32814053]; RBM17 (IntAct) [PMID 32814053]; RCOR3 (IntAct) [PMID 32814053]; RHBDD2 (IntAct) [PMID 32814053]; RHOA (BioGRID) [PMID 31871319]; RHPN1 (IntAct) [PMID 32814053]; RMND5A (IntAct) [PMID 32814053]; RNF10 (IntAct) [PMID 32814053]; RNF146 (IntAct) [PMID 32814053]; RNF168 (IntAct) [PMID 32814053]; RNF183 (IntAct) [PMID 32814053]; RNF208 (IntAct) [PMID 32814053]; RNF38 (IntAct) [PMID 32814053]; RNF4 (BioGRID) [PMID 29180619].
WFS1 interacts with RNH1 (IntAct) [PMID 32814053]; RPL3 (IntAct) [PMID 32814053]; RPN1 (BioGRID) [PMID 32788342, 34079125]; RPS15A (IntAct) [PMID 32814053]; RPS27A (IntAct) [PMID 32814053]; RPSA (IntAct) [PMID 32814053]; RUSC1-AS1 (IntAct) [PMID 32814053]; RUSF1 (IntAct) [PMID 32814053]; RXYLT1 (IntAct) [PMID 32814053]; S100P (IntAct) [PMID 32814053]; SAMD3 (IntAct) [PMID 32814053]; SAMD7 (IntAct) [PMID 32814053]; SARNP (IntAct) [PMID 32814053]; SCAMP4 (IntAct) [PMID 32814053]; SDC2 (IntAct) [PMID 32814053]; SDCBP (IntAct) [PMID 32814053]; SEC62 (BioGRID) [PMID 34079125]; SEC63 (BioGRID) [PMID 33957083]; SELE (IntAct) [PMID 32814053]; SEMA4C (IntAct) [PMID 32814053]; SEMA4G (IntAct) [PMID 32814053]; SENP3 (IntAct) [PMID 32814053]; SEPTIN6 (IntAct) [PMID 32814053]; SERINC3 (IntAct) [PMID 32814053]; SH2D1B (IntAct) [PMID 32814053].
WFS1 interacts with SH3KBP1 (IntAct) [PMID 32814053]; SHFL (IntAct) [PMID 32814053]; SHLD1 (IntAct) [PMID 32814053]; SHOX2 (IntAct) [PMID 32814053]; SKIL (IntAct) [PMID 32814053]; SLC13A2 (IntAct) [PMID 32814053]; SLC16A6 (IntAct) [PMID 32814053]; SLC3A2 (IntAct) [PMID 32814053]; SLCO6A1 (IntAct) [PMID 32814053]; SLITRK3 (IntAct) [PMID 32814053]; SMAD4 (BioGRID) [PMID 31932471]; SMTN (IntAct) [PMID 32814053]; SMU1 (IntAct) [PMID 32814053]; SMURF1 (IntAct/BioGRID) [PMID 21454619, 32814053]; SNAPC3 (IntAct) [PMID 32814053]; SPAG8 (IntAct) [PMID 32814053]; SPATA8 (IntAct) [PMID 32814053]; SPINK2 (IntAct) [PMID 32814053]; SPPL2A (IntAct) [PMID 32814053]; SPRED2 (IntAct) [PMID 32814053]; SPRY4 (IntAct) [PMID 32814053]; SRARP (IntAct) [PMID 32814053]; SSR1 (BioGRID) [PMID 34079125]; STAM2 (IntAct) [PMID 32814053]; STARD3NL (BioGRID) [PMID 33961781].
WFS1 interacts with STOML2 (IntAct) [PMID 32814053]; STT3A (IntAct) [PMID 32814053]; STUB1 (IntAct) [PMID 32814053]; SUMF2 (IntAct) [PMID 32814053]; SYCE3 (IntAct) [PMID 32814053]; SYNC (IntAct) [PMID 32814053]; SYNGR1 (BioGRID) [PMID 33961781]; SYT16 (IntAct) [PMID 32814053]; SYT3 (IntAct) [PMID 32814053]; SYTL5 (IntAct) [PMID 32814053]; SYVN1 (BioGRID) [PMID 20160352]; TADA2B (IntAct) [PMID 32814053]; TBC1D22A (IntAct) [PMID 32814053]; TBL2 (BioGRID) [PMID 31536960]; TBPL1 (IntAct) [PMID 32814053]; TCEAL4 (IntAct) [PMID 32814053]; TCEAL8 (IntAct) [PMID 32814053]; TCF25 (IntAct) [PMID 32814053]; TCP10L (IntAct) [PMID 32814053]; TCTN3 (IntAct/BioGRID) [PMID 26638075]; TDG (IntAct) [PMID 32814053]; TEAD1 (IntAct) [PMID 32814053]; TENT5B (IntAct) [PMID 32814053]; TERF1 (IntAct/BioGRID) [PMID 21044950]; TEX19 (IntAct) [PMID 32814053].
WFS1 interacts with TGM2 (IntAct) [PMID 32814053]; TGOLN2 (BioGRID) [PMID 35696571]; THUMPD2 (IntAct) [PMID 32814053]; TIMM17B (IntAct) [PMID 32814053]; TIMM8A (IntAct) [PMID 32814053]; TLR10 (IntAct) [PMID 32814053]; TMEM129 (IntAct) [PMID 32814053]; TMEM184A (BioGRID) [PMID 33961781]; TMEM231 (BioGRID) [PMID 33961781]; TMEM61 (IntAct) [PMID 32814053]; TMEM72 (BioGRID) [PMID 33961781]; TMEM9 (BioGRID) [PMID 33961781]; TMTC1 (IntAct) [PMID 32814053]; TMUB2 (IntAct) [PMID 32814053]; TNFRSF9 (BioGRID) [PMID 33961781]; TNNI3 (IntAct) [PMID 32814053]; TP53 (BioGRID) [PMID 32807901]; TPTE (BioGRID) [PMID 27432908]; TRARG1 (BioGRID) [PMID 32296183]; TRIM23 (IntAct) [PMID 32814053]; TRIM35 (IntAct) [PMID 32814053]; TRIM67 (BioGRID) [PMID 36215168]; TRMT61B (IntAct) [PMID 32814053]; TRNT1 (IntAct) [PMID 32814053]; TSC1 (IntAct) [PMID 32814053].
WFS1 interacts with TSC22D4 (IntAct) [PMID 32814053]; TSPAN15 (BioGRID) [PMID 33961781]; TTC1 (IntAct) [PMID 32814053]; TTC23 (IntAct) [PMID 32814053]; TUBB6 (IntAct) [PMID 32814053]; TUBGCP4 (IntAct) [PMID 32814053]; TUT7 (IntAct) [PMID 32814053]; TYROBP (BioGRID) [PMID 33961781]; UBAC1 (IntAct) [PMID 32814053]; UBAC2 (IntAct) [PMID 32814053]; UBE2E3 (IntAct) [PMID 32814053]; UBE2J2 (IntAct) [PMID 32814053]; UBE2K (IntAct) [PMID 32814053]; UBE2L6 (BioGRID) [PMID 27684187]; UBXN1 (IntAct) [PMID 32814053]; USP2 (IntAct) [PMID 32814053]; USP25 (IntAct) [PMID 32814053]; VDAC2 (IntAct) [PMID 32814053]; VIPR2 (BioGRID) [PMID 33961781]; VIRMA (BioGRID) [PMID 29507755]; VPS37A (IntAct) [PMID 32814053]; VSX2 (IntAct) [PMID 32814053]; WDR77 (IntAct) [PMID 32814053]; WDR83 (IntAct) [PMID 32814053]; WTAP (IntAct) [PMID 32814053].
WFS1 interacts with WWOX (IntAct) [PMID 32814053]; WWP2 (IntAct) [PMID 32814053]; XRCC6 (IntAct) [PMID 32814053]; YIF1A (IntAct) [PMID 32814053]; YIPF3 (IntAct/BioGRID) [PMID 28514442, 33961781]; YY1 (IntAct) [PMID 32814053]; ZBTB24 (IntAct) [PMID 32814053]; ZC2HC1C (IntAct) [PMID 32814053]; ZCRB1 (IntAct) [PMID 32814053]; ZDHHC17 (IntAct) [PMID 32814053]; ZDHHC20 (IntAct) [PMID 32814053]; ZFP64 (IntAct) [PMID 32814053]; ZKSCAN8 (IntAct) [PMID 32814053]; ZNF124 (IntAct) [PMID 32814053]; ZNF138 (IntAct) [PMID 32814053]; ZNF180 (IntAct) [PMID 32814053]; ZNF225 (IntAct) [PMID 32814053]; ZNF239 (IntAct) [PMID 32814053]; ZNF302 (IntAct) [PMID 32814053]; ZNF366 (IntAct) [PMID 32814053]; ZNF436 (IntAct) [PMID 32814053]; ZNF440 (IntAct) [PMID 32814053]; ZNF444 (IntAct) [PMID 32814053]; ZNF488 (IntAct) [PMID 32814053]; ZNF497 (IntAct) [PMID 32814053].
WFS1 interacts with ZNF524 (IntAct) [PMID 32814053]; ZNF57 (IntAct) [PMID 32814053]; ZNF572 (IntAct) [PMID 32814053]; ZNF625 (IntAct) [PMID 32814053]; ZNF641 (IntAct) [PMID 32814053]; ZNF670 (IntAct) [PMID 32814053]; ZNF696 (IntAct) [PMID 32814053]; ZNF697 (IntAct) [PMID 32814053]; ZNF774 (IntAct) [PMID 32814053]; ZNF791 (IntAct) [PMID 32814053]; ZNF829 (IntAct) [PMID 32814053]; ZRANB1 (BioGRID) [PMID 35944360]; ZSCAN26 (IntAct) [PMID 32814053]; ZSCAN9 (IntAct) [PMID 32814053]; ZXDC (IntAct) [PMID 32814053].